MTERF1 (mitochondrial transcription termination factor 1)
Homo sapiens, ChEA3 tissue library, other lower GI

Content: genes co-expressed with the factor in samples of this tissue

Co-expressed genes (299):
WDR89, ANKRD20A19P, ZNF717, WRN, ZNF322, METTL15, XX-CR54.1, ZNF649, RP11-1023L17.1, RP5-1021I20.4, OBI1, RXYLT1, KLRA1P, SNX18P3, BMS1P22, ZNF845, RP11-504P24.3, L3HYPDH, ZNF140, ALG1L2, RASGRP1, CREB1, RAB40A, SLC38A6, ANKRD6,
PGGT1B, PLGLB1, ALG10, TMF1, IFT70A, ANKEF1, ZNF256, ATP5F1AP10, ERCC8, CTD-2331H12.8, STXBP4, ANKRD18EP, LHX4, ZNF564, RP11-815J4.6, CC2D2B, MOSMO, ZNF761, TPTE2P2, CECR7, GUSBP1, PFN1P2, PRKRA, ZNF28, ZNF137P,
NSUN6, ROCK1, NOL10, RBM12B, LDHAL6FP, ADCY10P1, VDAC1P8, ZNF518A, RP11-9J18.1, C3orf38, HYCC2, RP11-266K4.1, OSGEPL1, RMDN2, ARHGAP42, ZFP90, TTC5, GNRHR, ZSCAN20, DONSON, OR2C3, RNF2, NSUN3, CTD-2311M21.2, TAOK1,
CCDC91, THUMPD3, RP11-484L7.1, CTD-2083E4.5, BCLAF3, AASDHPPT, ZNF519, ZNF883, HDX, ARHGAP11B, PUS7L, TAC4, NPAP1, DYNAP, ORC3, LL22NC03-80A10.6, FBXL13, IGFL4, ZNF699, SMURF2, SMG1P2, MED6, CCSAP, ALG10B, HLA-L,
TTBK2, ZNF808, EIF2AK3, ZNF23, TPTEP1, MRPS31P5, CASP8AP2, NPM1P37, TMEM260, ZNF550, THAP9, ZNF718, ZNF267, KIFAP3, ZNF816, CAPS2, ADAM20, ZNF17, IGSF5, ZNF468, ZNF721, PTEN, ZNF736, DENND6A, CARINH,
RP5-1173I20.1, NUP37, EPB41L5, ZNF559-ZNF177, IFT70B, TEX9, KLRC4-KLRK1, ZCCHC7, PRPF18, SMG1P6, B4GALT6, POLR1HASP, ABC14-864958H18.2, AKR1B15, KRABD5, APIP, ZNF441, DET1, ZNF571, CHSY3, TPH2, C21orf91, SYT16, INO80D, ZNF141,
USP31, RCAN3, NARS2, PARP8, MFAP3, TMC3, RP11-453N18.1, ZNF782, ZNF614, SUGT1P3, GGNBP1, RP11-308D16.2, FPGT-TNNI3K, STK31, RPL3L, CH17-64J14.4, RORA, FAM149B1, RRN3P1, RP11-271K11.5, ZNF675, ARK2N, DNAJB14, INTS4P1, TMEM167A,
GOLGA2P11, HTRA4, RP11-526A4.1, TESPA1, UTS2B, ZNF569, EFCAB13, IQCH, PDE6C, STAT4, SEC22B, ZNF404, ZNF702P, ZBED5, C2orf69, CBR4, TLCD4-RWDD3, HLA-DPB2, TEX21P, SLFN12, RP11-705C15.2, ZNF280D, LYPLAL1, L3MBTL3, SMAD1,
LRRC37A6P, ZNF254, RPL23AP17, MRPS31P4, ZNF493, GPATCH2L, DISC1, TMEM128, MOB1A, PSPC1, PIAS2, ZNF573, DTWD1, CSNK1A1, CIBAR1, PEX1, RP11-496H1.1, RP11-726G1.1, FAM47E, RAB11FIP2, P2RY1, RAD50, SEPTIN14P19, ZNF43, DPY19L4,
TPRXL, TAF1A, ZNF525, PSMD6, SAMD3, ZNF596, SUGT1, SETMAR, MCM9, ZNF780A, SLC30A5, DUXAP9, HSPA14, MTAP, ZNF485, KANSL1L, ROCK1P1, GABPB1, NANP, IMPA1, BEND3, ZC3H12B, GANC, CTDSPL2, WEE2,
B4GALNT2, KRTAP5-11, RP11-204M4.2, ZNF805, AC007875.2, INTS12, ZNF480, BEND3P1, RP11-481A20.10, ERI1, RGPD2, LRRC37BP1, ARAP2, FBXO25, C5orf34, AC009120.3, PRDM7, RPS6KB1, MMAA, ASB4, METTL6, TIMM23B, NPM1P26, USP3, PAXBP1,
ZNF529, LRRC8B, RRN3, FAM184A, BMS1P17, PARG, CSNK1A1P1, HAPSTR1, GRPEL2, ZNF823, ANKRD18DP, ZNF75D, ZNF549, LECT2, PALB2, CTC-459F4.6, ARMCX4, CFL1P1, ZNF484, ZNF812P, ZNF780B, ERVFRD-1, WHAMMP2, PPP3CC
